46,XY sex reversal 5
Rattus norvegicus, Alliance of Genome Resources disease annotations

A 46 XY sex reversal characterized by an XY karyotype, phenotypically female genitalia and failure to develop secondary sexual characteristics at puberty including menstruation that has material basis in homozygous or compound heterozygous mutation in the CBX2 gene on chromosome 17q25.3.

Identifier: DOID:0111776
Synonyms: 46,Xy Gonadal Dysgenesis, Complete, Cbx2-Related; 46,XY SEX REVERSAL, CBX2-RELATED; CBX2-RELATED CONDITION; Disorder Of Sex Development, 46,Xy, Cbx2-Related; SRXY5; XY sex reversal, CBX2-related
Parent terms: is a autosomal recessive disease; is a 46,XY complete gonadal dysgenesis
Evidence codes: IEA electronic annotation

Associated genes (1):
- Cbx2 (chromobox 2): implicated via orthology, IEA based on CBX2 (Hsa)
